CD20-like family
Homo sapiens, Harmonizome dataset InterPro Predicted Protein Domain Annotations

Link: https://www.ebi.ac.uk/interpro/entry/IPR007237
Set type: protein domain
Association: protein-protein domain associations by sequence similarity to domain signatures
Measurement: association by computational motif search

Genes (22):
- ENTREP3 (endosomal transmembrane epsin interactor 3)
- MS4A4E (membrane spanning 4-domains A4E)
- MS4A13 (membrane spanning 4-domains A13)
- SSPN (sarcospan)
- TMEM176B (transmembrane protein 176B)
- MS4A7 (membrane spanning 4-domains A7)
- MS4A6E (membrane spanning 4-domains A6E)
- MS4A15 (membrane spanning 4-domains A15)
- MS4A5 (membrane spanning 4-domains A5)
- ENTREP1 (endosomal transmembrane epsin interactor 1)
- MS4A2 (membrane spanning 4-domains A2)
- ENTREP2 (endosomal transmembrane epsin interactor 2)
- TMEM176A (transmembrane protein 176A)
- MS4A14 (membrane spanning 4-domains A14)
- TMEM212 (transmembrane protein 212)
- MS4A12 (membrane spanning 4-domains A12)
- MS4A1 (membrane spanning 4-domains A1)
- MS4A6A (membrane spanning 4-domains A6A)
- MS4A3 (membrane spanning 4-domains A3)
- MS4A8 (membrane spanning 4-domains A8)
- MS4A10 (membrane spanning 4-domains A10)
- MS4A4A (membrane spanning 4-domains A4A)
